RNA polymerase II C-terminal domain binding
Drosophila melanogaster, Gene Ontology annotations

Binding to the C-terminal domain (CTD) of the largest subunit of RNA polymerase II. The CTD is comprised of repeats of a heptapeptide with the consensus sequence YSPTSPS. The number of repeats varies with the species and a minimum number of repeats is required for RNAP II function.

Identifier: GO:0099122
Synonyms: RNAP II C-terminal binding
Parent terms: is a RNA polymerase II complex binding
Child terms with annotated genes: RNA polymerase II C-terminal domain phosphoserine binding (6)
Aspect: molecular function
Evidence codes: IDA direct assay; IEA electronic annotation

Genes annotated directly (2):
- Pcif1 (Phosphorylated CTD-interacting factor 1): enables, IEA
- Su(var)205 (Suppressor of variegation 205): enables, IDA PMID:20889714

Further genes annotated to more specific terms (5):
Atu CG10887 Rtf1 tplus3a tplus3b
